Hyperparathyroidism, Neonatal Severe Primary
Homo sapiens, Rat Genome Database disease ontology annotations

Identifier: DOID:9000874
Synonyms: HYPERPARATHYROIDISM, NEONATAL SEVERE; NHPT; NSHPT; NSPH
Parent terms: is a primary hyperparathyroidism; is a Infant, Newborn, Diseases
Evidence codes: EXP inferred from experiment; IAGP association of genotype and phenotype

Genes annotated directly (1):
- CASR (calcium sensing receptor): EXP from CTD PMID:7916660; IAGP from ClinVar; IAGP from ClinVar PMID:11013439; 16 more | susceptibility, IAGP from OMIM
